transcription elongation from RNA polymerase II promoter (GO:0006368)
Saccharomyces cerevisiae, YeastEnrichr library GO Biological Process 2018

Set type: genes annotated to a Gene Ontology biological process

Genes (56):
- ARP7 (Arp7p)
- ARP9 (Arp9p)
- CCR4 (CCR4-NOT core exoribonuclease subunit CCR4)
- CDC36 (CCR4-NOT core subunit CDC36)
- CDC39 (CCR4-NOT core subunit CDC39)
- CDC73 (Cdc73p)
- CHD1 (chromatin-remodeling ATPase CHD1)
- CTK1 (cyclin-dependent serine/threonine protein kinase CTK1)
- CTR9 (Ctr9p)
- DST1 (transcription elongation factor DST1)
- EAF3 (Eaf3p)
- ELF1 (Elf1p)
- HIR1 (Hir1p)
- HIR2 (Hir2p)
- HIR3 (Hir3p)
- HPC2 (Hpc2p)
- HPR1 (Hpr1p)
- HTL1 (Htl1p)
- LDB7 (Ldb7p)
- LEO1 (Paf1-complex subunit LEO1)
- MFT1 (Mft1p)
- NOT5 (CCR4-NOT core subunit NOT5)
- NPL6 (Npl6p)
- PAF1 (Paf1p)
- POP2 (CCR4-NOT core DEDD family RNase subunit POP2)
- RCO1 (Rco1p)
- RPB9 (DNA-directed RNA polymerase II core subunit RPB9)
- RPD3 (histone deacetylase RPD3)
- RSC1 (RSC subunit protein RSC1)
- RSC2 (Rsc2p)
- RSC3 (Rsc3p)
- RSC30 (Rsc30p)
- RSC4 (Rsc4p)
- RSC58 (Rsc58p)
- RSC8 (Rsc8p)
- RSC9 (Rsc9p)
- RTF1 (RNA polymerase-associated protein)
- RTT102 (Rtt102p)
- RTT106 (Rtt106p)
- SFH1 (Sfh1p)
- SGV1 (cyclin-dependent serine/threonine protein kinase SGV1)
- SPT16 (chromatin-remodeling protein SPT16)
- SPT2 (Spt2p)
- SPT5 (transcription elongation factor SPT5)
- SSU72 (RNA polymerase II subunit A C-terminal domain phosphatase)
- STH1 (RSC chromatin remodeling complex ATPase subunit STH1)
- SUB2 (ATP-dependent RNA helicase SUB2)
- SUS1 (Sus1p)
- TAF14 (TATA-binding protein-associated factor TAF14)
- TFG1 (transcription factor IIF subunit TFG1)
- TFG2 (transcription factor IIF subunit TFG2)
- THO2 (Tho2p)
- THP1 (Thp1p)
- THP2 (Thp2p)
- TOP1 (DNA topoisomerase 1)
- YJR084W (uncharacterized protein)
